Organism: Bos taurus
Source: Gene Ontology annotations
Aspect: cellular component
Evidence codes: IEA electronic annotation

Genes annotated directly (1):
- UBQLN4 (ubiquilin 4): colocalizes with, IEA

GO term: nuclear proteasome complex
A proteasome found in the nucleus of a cell.
Identifier: GO:0031595
Parent terms: is a proteasome complex; is a nuclear protein-containing complex; part of nuclear lumen
